lateral hypothalamic area, mammillary region, right
Homo sapiens, Harmonizome dataset Allen Brain Atlas Adult Human Brain Tissue Gene Expression Profiles

Set type: tissue
Association: gene-tissue associations by differential expression of gene across tissues
Measurement: gene expression by microarray

High expression (1378):
KIF7, TRIM4, UPRT, DEFB130A, SHH, C1QTNF12, SPMIP9, PTCD3, TMEM116, ZNF771, FHIT, ARIH2OS, RTP4, PRR13, NPB, VSTM5, MOV10L1, KRT32, CTAGE15, OOEP, RCCD1, LKAAEAR1, BTNL10P, PCYT2, FLJ37035,
RAD51, C7orf25, QRFPR, ZPR1, TTR, DIABLO, TUSC1, PRND, CA13, POLR1B, ATE1, APCDD1, INTS5, TAGAP, SPRED3, IGFBP3, QPCT, SNX7, NEB, CST2, MAOB, SMC4, SALL4, TMED10P1, DNAJC13,
ATMIN, HDC, KLHL12, DNAJC19, POLR2L, CEP70, MIA2, PGK2, CCNO, INTS12, SERPINB8, EIF1AY, RFNG, MCTP2, SASH3, PTP4A1, RGP1, TSSK3, CHIT1, SYT6, GTPBP8, LEFTY2, OGFOD1, LOC100132306, FAIM,
NCKAP5L, TEX101, MAP3K8, CTAGE6, CCDC28A, CTAGE9, SSTR1, PA2G4, ORMDL2, PITX2, MTARC1, ANGPTL6, LOC100131785, CC2D2B, PPP1R1C, HCRT, HMCN2, ZNF185, LOC401913, ANKRD40CL, NTSR1, PFDN4, LINC00938, CIMAP1B, SLC16A8,
EIF3J, ACTR6, TDRG1, FAM229B, VIP, PHF6, CRHBP, VDAC1P1, ATP1B4, SPRYD7, CTAGE1, IDH1, PLK3, ABRAXAS2, PMCH, ZNF529, RAP1B, RSU1, ISM1, SLC27A5, MAGEC2, ALYREF, HCG9, NKAP, TMEM52,
LOC494141, DDA1, KRT10-AS1, ARHGAP42, TMEM14A, WDR5, LMX1A, ALKBH6, PGRMC1, PDGFA, PRMT3, INPP5K, GPD1L, ARHGAP27, DHTKD1, FGF4, SPART-AS1, DCAF4, CACUL1, INCA1, SV2C, SP5, TSPAN12, TBCA, LINC00923,
SPTY2D1, SPATA31E1, GRAMD1C, LIN52, DKK1, UBXN10, PUM1, TMEM135, ZNF766, CYP7A1, OR4D6, TFAP2C, FBXO48, CAPNS2, CPNE3, TSR1, LYPD6, FLVCR1, CDC37L1, CSNK1G3, CTAGE11P, RIPK4, PDE5A, KCNJ13, RSL24D1P11,
RNF181, RAB2A, PSMD1, GPN2, TREX2, YIPF4, OR9A2, LTN1, FYB2, SLC39A9, NRAS, CCDC50, NSMCE1, TM2D3, PEX3, LAMA1, ERAS, SCT, FOLR1, RAN, ATP8A2, CLCF1, HENMT1, RAB2B, MAP3K11,
SNX14, CDT1, COMMD8, DHRS4L1, GFI1B, CNTNAP3P2, FLJ38576, ZNF474, ANKRD31, PANX1, AJUBA, MIR99AHG, RBM22, CRLF3, CD5, TCP1, DUSP8P1, OLIG3, TATDN3, EIF4G2, GLI4, DUXA, GDPGP1, FAM133A, CIMAP2,
OR4C12, VPS4B, GDF5, RAI2, CREBRF, CDKN1C, APEX2, PLAAT2, MMUT, MAOA, OR2T4, PAX7, PRRG2, TSGA10IP, SH2D4A, PTS, PEMT, TFG, MFSD8, ZNF614, RBAKDN, VAT1, CMPK1, TNP2, PRR34,
CHEK2P2, PSMD10, GPC3, TCTN2, SCO2, PCOTH, FOXP4, COG5, CYP4A11, DDX18, SLC35F5, SLC51B, ZBED10P, SLC18A2, KLRC1, GPR39, DPYSL3, SEM1, TRIOBP, SLC7A4, RLIMP3, LINC02875, NTS, SPCS1, TNFSF14,
ABRAXAS1, GPC4, NXNL1, SNRPEP4, LOC100129361, PSMB2, LINC01278, KRTAP9-4, LNPEP, OCLM, VBP1, MTAP, VEGFB, TEK, ZNF239, RECQL, AZI2, BRINP3, TRIM27, OSTCP1, CIMIP2A, LIX1, OR4K1, LINC03042, NPSA,
LOC401176, CKS1BP6, TXNDC5, XIRP2, IMPG2, QNG1, TRIM23, MFSD1, TUBB4B, CAPZA1, PRKAR2A, COX15, STARD7, FKBP6, CSNK1A1L, TRAPPC2L, PRSS53, ANXA7, SLC22A3, SLC4A9, ANXA3, XPO4, SLC6A18, MMGT1, RAPSN,
GGH, OR7C2, SPDYA, TUBB2B, ZDHHC8, CUBN, SESN2, SNX33, GRN, FAM117B, ECE2, CHURC1, UBE2D3, ARF4, NDUFS5P2, LOC399815, FSD1L, FGGY, FAAP24, BICRA, OR2T5, USP38, TAC1, MRPL17, HINT2,
HSPA1L, LINGO4, NAA11, DNAJC9, WNT5B, PIK3AP1, TBX3, LOC286359, GPR45, NCF1C, NUDT10, LYZL6, RNASE2CP, SH3BGRL, SLC10A1, CACNA1F, SPDYC, MSLN, LTBP2, AKTIP, S100P, HNRNPCL1, CBX8, CRADD, OSTC,
CTXN2, MYBPC2, ZNF626, TM9SF1, PCBD2, IL13RA2, B3GALNT1, FBXO30, WBP4, GDF2, NLN, KLHL27, CFAP157, CETN3, PPAT, MNX1, NHLRC3, EBPL, RNF187, C1orf50, ZC2HC1A, RBMY1A1, TULP2, EVX1, GASK1B,
OR6X1, OR2M1P, TMEM53, MARCHF2, OR7E5P, GPN1, ZDHHC19, LOC124685, MRPS6, SLC25A1, ARMH3, PLD6, SLC30A2, STK32B, SBDSP1, VRTN, CUL5, LOC100289060, ATP4B, THUMPD3, PHYH, PRKG1, ABCC6, WDR75, IFT52,
CC2D2A, GNG2, SHKBP1, LMOD2, ARMCX1, MASTL, GLIS3-AS1, PTGER4P2-CDK2AP2P2, HMOX1, SEMA3C, LMF1, LOC100128364, UBXN2A, CETN2, LOC100128416, ERMAP, TMEM47, PCYOX1, TBC1D10A, CHRNA7, NOS1, SNX30, IL4I1, CHAC2, FCF1,
TMF1, PRY2, KCTD20, IRS2, STRA13, NOP56P2, AMBP, LRRC28, UCHL1, FMC1, ZCCHC10, LOC100049716, CHUK, HRH3, RABL3, GSTCD, GTPBP10, SNRPD2, CYB5R1, SLC39A6, SCFD2, AXDND1, CTU1, SAP30BP, PRDM11,
ADAMTSL4, CYSRT1, NMD3, LINC00847, SMARCA1, GLMP, SHE, C5orf34, ZFHX4-AS1, CALB2, CACNA2D1, SCN11A, NOL3, RNGTT, EVI5, MPL, OVOS1P, RWDD2A, PPP1R2B, LINC00324, H3C10, PYY, RNLS, TMTC3, CFAP119,
LILRA3, PRRX1, SDE2, SKIC3, FANCL, SNRPGP15, FAM187B, CPT2, LORICRIN, ZNF213, MRPL44, COL26A1, CIMAP1A, PRR13P3, RIMOC1, CELF6, NUDT8, RABAC1, MGMT, TBXT, KRTAP19-7, KCNK13, PSENEN, DSTNP3, LLPH,
AK9, GNAI1, RPA3, PCSK1N, KLHDC7B, KCNK7, COL6A6, IGF2BP1, TMSB4Y, LINC01114, ACP2, GLOD4, ZNF610, SARAF, NEU3, STPG2, UGDH, SLC9A6, NLE1, LPO, VRK3, FOXD2, NAP1L3, SLC41A2, DPEP3,
PTGER3, NIT2, UQCC1, MUC3B, ACTA1, LRIT1, STAB1, DDX3Y, RENBP, HSDL2-AS1, TXNL4A, DEF6, SLC4A7, ANKRD7, MPHOSPH6, LRRC61, FUOM, PFN4, ZFR2, PSD4, CIMIP2C, DUT, DPH3, CBX3, CRABP2,
REEP1, ISG20, ROMO1, NKRF, PABPC5, ENDOG, DSCAM, GTF2F2, TMEM105, C16orf95, NGF, NAA15, BMP3, TRAM1L1, TSPAN6, MCUR1, LOC389199, RGS22, GOLPH3L, LILRB5, MTCP1, OR6V1, SERF1B, ZNF480, TFF3,
KCNG4, ELAVL2, EBF3, UBE2L3, LCE3B, KLK12, PRKACG, PRSS2, PLA2G4F, SLC4A1, MRPL30, C1QL1, AP3M1, RAB1A, SUSD1, TMEM14C, MYF6, VSX1, TNFAIP6, HSPA9, ZNF837, PSMC1, LRRC30, PHF7, CALY,
RCC1, TSPAN31, PATZ1, MCAT, SLC5A12, GPX3, LOC401127, TUT7, UQCC6, TAF12, VPS37D, GUSBP1, MXD3, POFUT4, MLNR, IZUMO1R, TSN, POU2F3, SLC35G1, ERLEC1, CMAS, MARS1, MBOAT2, CRISPLD1, PCARE,
RADX, EIF6, UFSP1, LYPD1, TMEM14EP, GRIN2D, TMEM54, ARHGAP12, UBQLN1, KRTAP12-4, CTAGE4, BASP1, NIPSNAP2, CENPE, CCR10, DNAAF8, HMGB1P16, LCE1C, ADM2, SP7, ARL13B, DEFB132, GPR68, TMEM164, SPPL2A,
PDCD10, MIOX, TRUB1, POR, PF4V1, LHX8, TCP1P3, PAPSS1, ZNF790, RAB40A, IL17C, COX6A2, GNG8, TRMT112, SOX15, CEACAM20, KCNIP4, OR5F1, TAL2, SCIMP, ADCYAP1, LRCH2, OR8U9, BLVRB, ISL1,
PUS10, NANP, PMS2P2, BMP2, ACBD7, TIMCCP1, TSPAN3, DHRS4L2, MYL3, WBP11P1, MAGEB16, IMPACT, CCDC187, TIPIN, ARHGEF15, HPS1, TAF1A, PLIN5, HYLS1, S1PR2, AVPR1A, FAM201B, OMP, KCNN4, DKK4,
MESD, GPRASP2, IMPDH2, TBL1Y, P4HA2, TNFAIP3, DCAF4L2, GCLM, LOC392352, PAX1, HPX-2, LMX1B, NEK7, TSPO, LCE1E, OR5C1, KLHL11, OTOP2, HTR6, DAP3, TMEM191B, KIFAP3, CLIC1, EIF5B, GAS8-AS1,
ETNK1, ATXN3, KYAT3, HSD17B10, RTP5, LGALS7, OR5T3, SERPINE1, YIPF5, SULF1, TMEFF1, SLC6A19, TEKTL1, SARNP, APOM, FAM177A1, ATG12, NPFFR1, LPAR5, BCAP29, TSGA10, TMEM185B, SLC17A8, RFC1, CDKL3,
SCOC, RAD18, NUTM2D, NBDY, LOC100286895, SLCO6A1, CFAP68, ZNF568, TRIM15, TXNRD1, SENP6, NOD1, LCE1D, STRAP, TRAF3IP2, BCKDHB, HYCC1, PDZD11, AQP10, RAB22A, PCDH18, TPST1, ART5, OSTCP2, MYCBP,
INTS9, ZNF275, MANF, CSF1, PLOD2, LPL, SLC12A1, TMEM256, DERL3, GPR148, ANKRD13C-DT, FAM86C1P, LINC00320, LYRM2, HADH, RRN3P2, DCHS1, TSLIG2, CHRNB2, NKX6-3, FARSB, FLJ43681, ACOT12, GPR15LG, ROPN1B,
TYMP, SSC4D, KCNK17, CCDC14, ZNF367, LOC100418883, DPH5, LCK, DENND11, MAGED4B, FAM174C, WT1-AS, OXT, MID2, OR2AG2, SLC2A4RG, SLC9A9, LOC401777, RMDN1, MRPL46, ADGRD1, SDHAF3, PCDHGA7, TNFRSF8, PLEKHA3,
ADISSP, MRPL15, PLA2G15, IFIT3, RAB31, BCAP31, TIGD7, SLC38A7, FLYWCH2, SNAPIN, NAA80, ACYP1, GDF6, MORN2, RIN3, CALCR, FOXM1, APTX, GTF2H3, ZNF252P, TSPAN19, BCL7C, SLC35G4, SCO1, CFAP206,
FAM216B, CARD11, C11orf71, H3C7, SLC25A21, TAS1R1, NFIL3, RERG, ACHE, SCCPDH, GNS, SLAMF7, CTBP1-DT, CLTRN, PCSK1, GABRG1, GTPBP4, SLC1A4, MYOZ1, NELFE, IL17A, THSD7B, ZNF267, FZD5, GNAO1,
ATP7A, CPLANE2, MYCL, GALR2, SLC25A45, CISD1, CHP1, SIM1, ALKBH7, ZNF37A, DRD2, IL26, SCG2, GLB1, CYP4F8, CSMD3, CLTCL1, FAM47C, RAB3C, MYDGF, B3GALT6, HSDL1, PRICKLE4, RPE65, SMARCA2,
SLC17A3, EVI5L, HEATR1, LOC646999, UQCC2, YME1L1, LINC00310, PPP2R3A, LOC730101, ACAD11, RFXANK, ADRA2A, WASHC3, SHISA3, KCNJ15, SLC6A15, XIAP, FKBPL, ERO1A, NLRC3, GOLT1B, CRB3, CEPT1, SCAND1, APOE,
LOC442113, OTX1, LOC647030, ZNF962P, NBPF4, PPY, THEM6, ADAMTS14, ZNF117, PRMT2, AJAP1, GLYCTK, SERHL, LOC100132147, LINC02913, ISYNA1, ZMYND12, SUPT3H, CHRNA4, SMURF1, SMARCAL1, WDR48, OSCP1, SLC22A4, CISD2,
XPNPEP2, ALK, SRL, H4C4, OAZ3, GSTM2P1, ATP10D, GSTP1, IFNA16, NCR1, GCSH, XRCC6P5, PROP1, PIGN, NXT2, FATE1, LINC00339, TAS2R39, TTPAL, TAB2, CD320, STKLD1, THAP3, CFAP221, TMEM267,
CDC73, ADH5, ZDHHC24, NDUFA1, IRX5, SETP10, CD7, VMO1, DDAH2, VWC2L, ATP5PDP3, SMIM15, PTF1A, MORF4L2, REEP5, UBE2NL, ESPL1, LUZP2, TASL, HUS1, CD38, HMX2, KLHL4, SERPINB2, SEMA5A,
ADARB2-AS1, F2RL3, MAP2K5, OR8S1, EGFL6, STT3B, CRACR2B, NXPH1, GATA1, CXCL5, ZNF736, POLD4, SEMA4B, DNALI1, CPAMD8, SH3BP2, SIGMAR1, MINPP1, POT1, LMNB2, BEX1, SRI, FGA, UTF1, ZFP28,
TANK, LOXL1, ALAS2, PARVB, IRX3, GPR32, FSCB, TRIM21, COPS5, ZNF593, SLC5A3, ZNF512, DCST2, TEDAR, ACSM5, WARS2, CAPZA2, RPAP3, CLCA1, COPS7B, KRABD5, DPY30, STAM2, ANAPC13, ACAD10,
SLC67A1, LINC02908, MIPEP, FRG2C, NUB1, DNAH14, GDF11, ARMC10P1, SNAPC1, PLSCR3, KRTAP2-4, CHMP2B, ZBTB33, KCNA6, MCMDC2, HBG1, UTP20, VANGL2, ALCAM, CHODL, MBD3L3, SAA2, CYSTM1, OR5K3, ERCC8,
KLHL1, PAK2, WDR45B, TPT1P13, HMGCLL1, DGKK, H3C12, WNT4, ORMDL1, PRSS56, CYB5R3, CETN4P, YIF1B, TPGS2, USP30-AS1, KIF26A, TMEM238, FNDC3A, TTC12, FAM90A12, TMEM167A, SPRR1A, KIFBP, NUDT7, SHB,
MYOT, LOC100287852, FABP6, SALL3, TMEM37, SPATA18, AGTPBP1, LOC400750, HCFC1, KRTAP10-11, RNF113B, RHBDD1, TMEM38B, TMEM213, C1S, PDPN, PRELID3A, DYNC1LI1, ZNF479, ZNF707, GLT8D1, EXT1, TPT1P8, NAP1L5, LOC100289361,
PIGF, SET, GPX1P1, TMEM175, ANXA2P3, DAAM1, LOC100128164, XCR1, CLDN1, LOC643438, PSMD5, XKR9, SPARC, TRIM36, MAD2L1, GNG12, PRLHR, PABPC1L2B, GP1BA, GPR152, TIRAP, EEF1A1P32, XRCC4, COMTD1, LOC284600,
RHBDD2, EIF3B, CDNF, LIN7B, MRPL19, DCDC1, CABP2, PDE6G, BET1, SLC34A2, WFDC5, AMOT, HCRTR2, PP14571, ACSL4, ZC3H12D, BTN2A1, OTP, UGGT1, AQP7P1, RNF114, UBA52, TRAPPC1, CDS2, IGSF1,
NFKB2, EMG1, ASS1, DLX5, PARP10, TUBB, TEX9, FAM86B1, NLRC5, MESP2, PAM16, NCF4, CASP14, RRP1B, TESMIN, JCHAIN, ZCCHC17, SLC61A1, LOC440181, USP24, LOC442293, HELZ2, NAXD, GGPS1, MIMS1,
ATG4C, CRLF2, C16orf82, GNRH2, SLC25A2, ENTREP3, LACTB, LOC100294033, TUSC3, MON1B, NMB, SAR1B, NAT16, OR2W3, ZNF260, POLR1F, RAET1K, HMGCL, PSME3IP1, FGFBP2, GLA, SNTB1, FGD1, PWAR5, TMIGD2,
AURKB, BEST4, DNAJB13, FSIP1, TEX44, DUOXA1, PPP1R42, VPS35, SLC25A16, VMAC, ASPG, ELL2, TAF9B, MIR137HG, HSF2, MRPL47, TRIM58, ZNF775, TGIF2LY, CIMAP3, WDR36, MSRB2, TSACC, GABRQ, NFYB,
PHGR1, FBXO4, DMAC2L, LYPD6B, MND1, LINC00608, LINC00304, NT5E, PSMD2, FMO2, ARHGAP18, GYG2, RBKS, LOC100272217, ZNF174, NUMBL, ATP8A1, LCE1A, TAF10, GAL3ST3, PTPRCAP, UQCC3, SERPINB1, LGALS3BP, ITGAD,
NAGLU, HSPA13, HTRA3, NDOR1, PABPC1L2A, SLC25A51P1, IFT56, SCP2D1-AS1, RAB6A, GDF7, HERC5, BRD3OS, CREB3L1, ADH1C, EFCAB12, CEACAM7, GSTM1, HAAO, LOC646719, ZNF565, ZNF733P, IPO11, DNAJB9, CLPTM1L, PIGP,
IFI6, RFPL1, INSL4, CYB5D2, CD72, CMC1, ZNF208, C9orf85, NIPSNAP3B, PLCE1, EPB42, LAMTOR2, CHST13, CCL14, CFAP210, ATP5PB, LOC401010, HMGCS1, ALOX15B, CFAP144P1, FBRSL1, CXXC4, KCNE1, DNAH17, RTN3,
FREM2, LOC100129852, MTERF3, CFAP20DC, EIF4BP3, TSPYL3, MRPL3, ZNF311, POLM, PSEN2, GJD3, VAX2, CD8B, METTL1, SIGIRR, LINC01588, LIM2, ABCB6, IGFBP1, C1QL4, FECH, CCNG1, SERHL2, CA5B, ZNF43,
SOX7, CTRB2, CENPQ

Low expression (240):
TAPT1, YTHDC2, ATG16L2, TBC1D20, RALGAPB, RBM26, STAG3, GRTP1, HDAC3, MTMR14, KCTD6, CIZ1, SNAPC3, IFNAR1, ZNF862, CSTF2, U2SURP, TCAM1P, DDX11, RAF1, HERPUD2, CNOT12, BIRC6, SETDB1, LINC01347,
NR1D2, PRH2, C9orf152, FGD6, PRDM4, NPM1P39, PRIM1, LAS1L, CEP131, GPR31, ZIC3, ASH1L, BACH2, XPC, KAT5, VN1R2, CEP97, EHD4, PDPR, RPS6KB2, ZNF586, MPP1, MANBA, KRI1, GATA4,
VPS39, RNF115, DNAH1, CCNL1, BAG6, THPO, SLC6A4, EIF2S3, MLLT10, ZNF768, CS, DHX8, HERC2P2, ZBTB6, NCOA2, TNFRSF14, LINS1, ZNF428, HORMAD1, FCRL2, CRIPTO, USF2, DROSHA, RPS6KB1, GTF2A1,
AFAP1-AS1, RBMY1A3P, RC3H2, IGHG4, GAR1, DTX4, MYL9, C9orf153, RBPJL, SPRY3, ST7-OT3, CARD16, TRMT44, FIZ1, UBTF, KANSL1, PIP4K2C, ZDHHC3, CSAG3, VIL1, RSKR, OR52K2, GABRR3, ZNF692, TENT4A,
EP400P1, IDUA, ZRANB2, GALNS, DDI2, C9orf78, GJD2, ZBED4, BANP, RGPD4, EYA3, PPM1G, ACSF3, TMC5, LOC338667, XPNPEP1, OR10G3, HNRNPA2B1, LEO1, ZNF785, GIMAP1, INPP5B, LRBA, PARP4, GCGR,
CASP9, PLAGL1, CNBP, FCSK, LENG1, PABPN1L, DNAJB12, DVL3, ZNF629, NEIL1, CHRND, NPIPB15, MDC1, YLPM1, GLO1, ZXDC, ZNF875, GSDMB, ADAMTS2, ADAT1, PRPF3, SP140L, IFT43, RNF123, CUL1,
RMND5A, PGS1, CTPS1, IQSEC3P3, BBS2, ZNF337, NUP62CL, MMP21, GNE, RNF167, ZSCAN22, CASS4, WDFY1, ST20, PRDM6, PPP2R2D, MKI67, ZNF836, PCDHGC4, CUZD1, WHAMM, BMP6, TRIM44, PIP5K1A, ZNF48,
MAP3K14, RBM6, IGFBP4, RFWD3, ARMC2, OR8H3, DCP1A, AP1AR, CAPN15, GAS1, EIF4E2, XPO7, NAB2, TEPSIN, SPRR1B, GID4, WFS1, KRTCAP3, CEMIP2, LONRF1, IL7, POFUT1, PLEKHG2, FLJ20712, GRPR,
CLSTN1, PARP16, EXOG, ZNF767P, OR5A2, PHAX, OR9Q1, KDM7A, SFTPA1, EP400, SNED1, UNC13B, HIF1AN, TCAP, GALK2, POU5F1, ANKLE2, ADAM17, FBXW10B, MBTD1, LRFN3, CEP57L1, COMMD10, CLK2P1, CATSPERT,
DDX47, P4HA3, CFAP410, TMEM250, ARHGAP17, MED9, LOC100294362, IL16, JOSD1, GPR84, SELE, SIRT7, AKAP17A, PELP1, GGA1
